descending neuron of the posterior brain DNp05
Drosophila melanogaster, Alliance of Genome Resources curated wild-type expression

Descending neuron belonging to the DNp group, having a cell body posterior to the inferior clamp (Matsuo et al., 2016; Namiki et al., 2018). The primary neurite extends anteriorly and bifurcates in the gorget, with a lateral branch projecting ventrolaterally to form postsynaptic terminals in the ipsilateral antennal mechanosensory and motor center zone B, wedge, posterior ventrolateral protocerebrum, including the LC4 glomerulus, posterior lateral protocerebrum, gorget and superior posterior slope (Matsuo et al., 2016). A medial branch crosses the midline, extends posterioventrally and forms presynaptic terminals in the contralateral saddle and both sides of the gnathal ganglion (Matsuo et al., 2016). It descends on the contralateral side of the cervical connective, fasciculates with the median tract of the dorsal cervical fascicle and innervates the intermediate tectulum, T1, T2 and T3 leg neuropils (Namiki et al., 2018). There is one of these cells per hemisphere (Namiki et al., 2018). It is cholinergic (Cheong et al., 2024).

Identifier: FBbt:00047638
Synonyms: AMMC-Db2; antennal mechanosensory and motor center AMMC Db2 neuron; DNp05; DNxn026
Parent terms: is a descending neuron of the posterior brain; is a adult cholinergic neuron; part of adult central nervous system

Genes expressed here (1):
- Tdc2 (Tyrosine decarboxylase 2): (adult stage, in situ reporter) PMID:26762251
